GO term: cytoskeleton-dependent intracellular transport
Species: Schizosaccharomyces pombe
Database: Gene Ontology annotations
Description: The directed movement of substances along cytoskeletal fibers such as microfilaments or microtubules within a cell.
Identifier: GO:0030705
Parent terms: is a intracellular transport
Child terms with annotated genes: transport along microtubule (35); actin filament-based transport (1); vesicle cytoskeletal trafficking (2)
Aspect: biological process
Evidence codes: IBA biological aspect of ancestor

Genes annotated directly: involved in, IBA (7):
- klp2 (kinesin-14 family minus-end directed microtubule motor Klp2)
- klp3 (kinesin-like protein Klp3)
- klp5 (kinesin-8 family plus-end directed microtubule motor Klp5)
- klp6 (kinesin-8 family plus-end directed microtubule motor Klp6)
- klp8 (kinesin-like protein Klp8)
- klp9 (kinesin-6 family microtubule motor protein Klp9)
- pkl1 (kinesin-14 family minus-end directed microtubule motor Pkl1)

Further genes annotated to more specific terms (32):
alp14, alp7, arp1, arp10, ase1, ask1, btn1, dad1, dad2, dad3, dad4, dad5, dam1, dhc1, dic1, dlc1, dlc2, dli1, duo1, jnm1, mal3, mcp6, mto1, mug5, myo1,
myo52, myp2, num1, spc19, spc34, ssm4, tea2
